Gene set: PMC4467679-12967 2015 546 MOESM3 ESM.csv--MAPKAPK5 MAPKAPK5
Species: Homo sapiens
Database: Enrichr library Rummagene kinases
Study: PMC4467679
Set type: gene sets mined from supplementary tables of open-access papers
Resource: https://rummagene.com/

Genes (161):
AKAP6, ATXN2, BTBD1, CBX7, CCHCR1, CCL18, CCL3, CCL3L1, CCL3L3, CCND1, CD24, CD79A, CDC16, CETN2, CFLAR, CHMP2B, CHN1, CIC, CITED1, CITED2, CLIC4, COPE, COPS5, CPN1, CUEDC2,
CUL5, CXCL11, DAPK3, DGKA, DGKZ, DHPS, DHX30, DPYSL2, EFEMP1, EIF3L, EIF4A1, EIF4EBP1, ENO1, ERCC5, ETV1, FCHO1, FLRT3, FOXG1, FRS2, FYB1, GATA2, GLYAT, GMNN, HCFC1R1, HCK,
HOXC4, ID4, IKZF5, IL6ST, KBTBD4, KLK1, KPTN, LAMTOR5, LRP1B, LTBP3, MCM2, MED16, MEF2A, MRPS12, MXD1, MYH10, NAP1L1, NCOA2, NDC80, NDRG1, NECTIN1, NFYB, NOS1AP, NRXN1, NUTF2,
OCLN, PACS1, PAK4, PALLD, PARD6B, PCDH17, PCGF1, PELP1, PHB1, PJA1, PLEKHB2, PLEKHM1, PLXNB3, POLB, PPP2R1B, PPRC1, PRKCD, PRRG2, PTPRK, RAB11A, RAB11FIP3, RAB6B, RAB7A, RABEP1, RAD52,
RAE1, RANBP3, RAP2A, RASL12, RBBP8, RGS13, RHO, ROCK1, RPL22, RRP12, SCN10A, SERF2, SERPING1, SF3B1, SH3GL3, SIGIRR, SKIC2, SLC1A5, SLC1A6, SLC38A3, SLK, SMARCA4, SNCA, SNRPF, SNX17,
SON, SOS2, SRSF11, STAP1, STAT1, STIP1, SUPT16H, SUZ12, SYNCRIP, SYTL2, TAF9, TASP1, TENT5C, THAP12, TJAP1, TK1, TLE4, TLR7, TMPRSS3, TNFAIP1, TRIM23, TSPAN6, TUB, UBE2D3, UCP3,
UTF1, UTP14A, UTP14C, VARS1, VASP, VPS16, VPS45, WIPF2, WWP1, ZDHHC4, ZFPM2
